Organism: Danio rerio
Source: Alliance of Genome Resources disease annotations
Evidence codes: IEA electronic annotation

Associated genes (1):
- btk (Bruton tyrosine kinase): implicated via orthology, IEA based on BTK (Hsa)

Disease: isolated growth hormone deficiency type III
An isolated growth hormone deficiency characterized by dwarfism, variable occurence of hypogammaglobulinemia, and a generally good response to growth hormone therapy that has material basis in mutation in the BTK gene on chromosome Xq22.1.
Identifier: DOID:0060875
Synonyms: congenital IGHD type III; congenital isolated GH deficiency type III; congenital isolated growth hormone deficiency type III; Fleisher syndrome; Growth Hormone Deficiency with Hypogammaglobulinemia; Hypogammaglobulinemia and Isolated Growth Hormone Deficiency, X-Linked
Parent terms: is a isolated growth hormone deficiency; is a X-linked recessive disease; is a agammaglobulinemia
